GO term: interleukin-34-mediated signaling pathway
Species: Canis lupus familiaris
Database: Gene Ontology annotations
Description: The series of molecular signals initiated by interleukin-34 binding to its receptor on the surface of a target cell, and ending with the regulation of a downstream cellular process, e.g. transcription.
Identifier: GO:0061514
Parent terms: is a cytokine-mediated signaling pathway
Aspect: biological process
Evidence codes: IEA electronic annotation

Genes annotated directly (2):
- IL34 (interleukin 34): involved in, IEA
- MAPK1 (mitogen-activated protein kinase 1): involved in, IEA
